Organism: Xenopus tropicalis
Source: Gene Ontology annotations
Aspect: molecular function
Evidence codes: IBA biological aspect of ancestor; IEA electronic annotation

Genes annotated directly (1):
- ntaq1 (N-terminal glutamine amidase 1): enables, IEA; IBA

GO term: protein-N-terminal glutamine amidohydrolase activity
Catalysis of the reaction: N-terminal L-glutaminyl-[protein] + H2O = N-terminal L-glutamyl-[protein] + NH4+. This reaction is the deamidation of an N-terminal glutamine residue of a protein.
Identifier: GO:0070773
Synonyms: NtQ-amidase activity
Parent terms: is a hydrolase activity, acting on carbon-nitrogen (but not peptide) bonds, in linear amides; is a catalytic activity, acting on a protein
